Immature thymocyte, Thymus
Mus musculus, CellMarker 2.0

Papers: The transcription factor LRF promotes integrin 尾7 expression by and gut homing of CD8伪伪聽+聽intraepithelial lymphocyte precursors. Nature immunology 2022 (PMID 35354951)
Tissue: Thymus
Condition: normal

Marker genes (1):
- Cd24a (CD24a antigen): experiment (PMID 35354951)
